Organism: Homo sapiens
Source: Enrichr library NCI-60 Cancer Cell Lines
Set type: genes highly expressed in a cancer cell line relative to other lines
Resource: http://biogps.org/downloads/

Genes (325):
BHLHE40 IRF7 HLX MAST4 LTB4R RORC GSTK1 POU2F2 IRF4 F12 SELPLG PGS1 ETV6 APOBEC3C CD300C NFIL3 NCF4 NMI CTDP1 NADSYN1 CYTIP SERPINA1 USP6 IL1RAP TLE3
SOCS1 FLOT2 LLPH DOK2 GGT1 SLC2A9 NOP16 CCR3 GLDC TFEC ERAP1 PTEN RALGDS RPP30 PIAS4 S1PR1 SLC19A2 STX11 ATXN3 LOC100289563 OR10H3 SIPA1L1 RUNX3 ADD2 IL1R2
FIRRM HLA-DPA1 DMRT1 SQOR CIDEB LMAN2 ZBED2 PRF1 NPHP4 LRRN2 TAP1 ARID5A CASP4 KBTBD11 AUH IL2RB DHX16 KDSR ARHGEF10 PHF11 PJA2 SMYD2 S1PR4 NKG7 TMEM260
SERPINB4 PCDHA9 IL26 CD53 CACNA2D3 SLC2A3 NFKB1 GLRA3 PNMA2 CNGB1 PPP2R2B GNAL BATF3 DNAJC6 SCYL3 BAX ICMT SYNE1 AIM2 FURIN F5 LPXN EHBP1L1 STARD13 PPP1R10
HECW1 PITPNM1 INE1 RYR2 TMPRSS11D MCL1 IER5 HCK MTAP NEUROD4 PRKAR1B PRPF40A ALMS1 FER MFAP3 SH2D2A GJA4 GH1 TIAM1 MSL3 KIR2DL4 ICOS MAPKAPK2 HSF4 KLHL28
ANGPT4 AGPAT3 SLC26A4 SFTPC TNIP2 MAPK11 IFI16 CDC42 ACP3 TIMP1 KIR2DS4 RAD51B CST7 SP140 LAT2 ZNF611 SOCS3 CABIN1 CORO1B LMNB1 PRR14 TSSK2 NSD1 IRF2 CASP1
SMC1A PRPF6 SLC35E1 FRMD4B DAPP1 FUT7 RARB SLC16A3 TLR1 PRDM1 STOM JUNB NOD2 TNFRSF8 CD47 GNA14 NIBAN1 PDE4DIP MCTP2 DPY19L1 UPK1B CSF1R HLA-E FAM50B HERC5
ETV2 TNF NLGN3 GPR132 LIMK2 UBE2D3 PDGFA G0S2 TNK2 CCNF PTPRC POLD1 PRCC NDST2 FEM1C IL1R1 IKZF1 TADA2A PSTPIP1 DDX23 MC1R ATF3 IL4R KIR2DS2 ZBP1
ETV7 KCNMB2 AGTR2 ICAM3 TENM4 IDH3B AQP3 NARF AKAP8L CACNB2 TRIM38 ANAPC13 TRPC3 EML3 SLC25A12 TBC1D31 IL15RA RPL10 CD247 CFI OPCML ZKSCAN1 PTPN7 SNTB2 PLGRKT
EMX1 ARPC5L TAP2 NUP210 MR1 DCAF8 SERPINB3 SLA GALNT2 NUCB1 CRADD FMNL1 DICER1 HLA-G CYP4A11 BAZ2B FBXO38 GREB1 HLA-J RAB33A OSM PRRX2 KIR2DS3 KIR2DS5 KCNC2
NIT1 FGF22 LARS2 OCLM IRF5 MYBPC2 TPK1 SEC31B LYN SPATA6L HAP1 GPR135 KIF21B ARAP2 SBNO2 TLR6 GAS1 SP110 FCN3 NCAPH2 IGFLR1 IFITM1 HSD17B7 WRAP53 BCL3
ID2 IL2RA AQP5 TMEM59L PSMB9 RCAN2 ICA1 RFTN1 HLA-DQB1 PTPRN2 SYN1 TENT5C SIPA1 KCND3 PTPRCAP TM6SF1 ADAM19 ELMO1 IL6R EXOC7 CLU KIR3DS1 TRPM4 CDC42SE1 PFKFB3
RAC2 PSD4 GYG1 GSDMD KIR2DS1 ACAP1 IK KIR3DL3 THPO BBS9 RORA CYTH4 RGS14 CCNA1 KIR3DL1 TRMT44 POLR2A TEX28 ALK GZMB B9D2 SPTB CYBC1 GBP2 EFR3B

Gene list: SR
